Relations of Homo sapiens VPS53 in curated interaction databases, through Pathway Commons

VPS53 interacts with AIFM1 (DIP) [PMID 25799061]; ARHGAP24 (BioGRID) [PMID 36168627]; ATG9A (BioGRID) [PMID 34369648]; BLOC1S6 (BioGRID) [PMID 33961781]; BMAL1 (IntAct/BioGRID) [PMID 27173435]; BRD7 (BioGRID) [PMID 30940648]; BSG (IntAct/BioGRID) [PMID 26186194, 28514442, 33961781]; CAVIN1 (IntAct/BioGRID) [PMID 27173435]; CCDC40 (IntAct/BioGRID) [PMID 28514442, 33961781]; CCDC93 (IntAct/BioGRID) [PMID 27173435]; CCHCR1 (IntAct/BioGRID) [PMID 27173435]; CEP170 (IntAct/BioGRID) [PMID 28514442]; CEP170P1 (BioGRID) [PMID 33961781]; CLEC16A (BioGRID) [PMID 36538041]; CLOCK (IntAct/BioGRID) [PMID 27173435]; CMKLR1 (BioGRID) [PMID 33961781]; DTNBP1 (IntAct/BioGRID) [PMID 26186194, 28514442, 33961781]; DZIP3 (IntAct/BioGRID) [PMID 27173435]; EBAG9 (BioGRID) [PMID 34079125]; EFNA4 (BioGRID) [PMID 33961781]; EIPR1 (IntAct/BioGRID) [PMID 26186194, 27173435, 27440922, 28514442, 33961781]; ENTHD1 (BioGRID) [PMID 33961781]; EXOC1 (IntAct/BioGRID) [PMID 28514442, 33961781]; EXOC2 (BioGRID) [PMID 20685960]; EXOC6 (IntAct/BioGRID) [PMID 28514442, 33961781].
VPS53 interacts with FLOT1 (BioGRID) [PMID 34079125]; GANAB (BioGRID) [PMID 35831314]; GINS2 (BioGRID) [PMID 33961781]; GIT2 (IntAct/BioGRID) [PMID 27173435]; GOLGA5 (IntAct/BioGRID) [PMID 27173435]; GPR17 (BioGRID) [PMID 33961781]; GPR182 (BioGRID) [PMID 33961781]; GRIPAP1 (IntAct/BioGRID) [PMID 27173435]; HAUS6 (IntAct/BioGRID) [PMID 27173435]; HMG20A (IntAct/BioGRID) [PMID 27173435]; IMMP2L (IntAct/BioGRID) [PMID 31617661]; INSYN1 (BioGRID) [PMID 33961781]; KDM1A (IntAct/BioGRID) [PMID 27173435]; KIFC3 (DIP) [PMID 25799061]; KRT37 (BioGRID) [PMID 33961781]; KRT38 (BioGRID) [PMID 33961781]; KRT8 (BioGRID) [PMID 34079125]; LAMP2 (BioGRID) [PMID 34079125]; LAMP3 (BioGRID) [PMID 34079125]; LAMTOR1 (BioGRID) [PMID 34079125]; LMBR1L (BioGRID) [PMID 31073040]; LMNB1 (DIP) [PMID 25799061]; MAX (IntAct/BioGRID) [PMID 27173435]; MKI67 (IntAct/BioGRID) [PMID 26949251]; NCKAP5L (IntAct/BioGRID) [PMID 27173435].
VPS53 interacts with NUF2 (IntAct/BioGRID) [PMID 27173435]; NUP62 (BioGRID) [PMID 33961781]; OIP5 (IntAct/BioGRID) [PMID 27173435]; PHF21A (IntAct/BioGRID) [PMID 27173435]; PHLDB3 (IntAct/BioGRID) [PMID 27173435]; PKN3 (IntAct/BioGRID) [PMID 27173435]; PLEKHA4 (BioGRID) [PMID 31091453]; POLR2C (BioGRID) [PMID 34079125]; PRAF2 (IntAct/BioGRID) [PMID 28514442]; PSMD7 (IntAct/BioGRID) [PMID 26186194, 28514442, 33961781]; PSMD9 (IntAct/BioGRID) [PMID 27173435]; RAB11A (BioGRID) [PMID 34079125]; RAB2A (BioGRID) [PMID 34079125]; RAB4A (BioGRID) [PMID 34079125]; RAB9A (BioGRID) [PMID 34079125]; RABEP1 (IntAct/BioGRID) [PMID 27173435]; RABGAP1L (IntAct/BioGRID) [PMID 27173435]; RABGEF1 (IntAct/BioGRID) [PMID 27173435]; RCOR1 (IntAct/BioGRID) [PMID 27173435]; RPRD1A (IntAct/BioGRID) [PMID 27173435]; S100A2 (BioGRID) [PMID 33961781]; SMAD4 (BioGRID) [PMID 31932471]; SNAP29 (IntAct/DIP/BioGRID) [PMID 25799061, 26186194, 28514442, 33961781]; STX12 (DIP) [PMID 25799061]; STX16 (DIP) [PMID 25799061].
VPS53 interacts with STX6 (DIP/BioGRID) [PMID 20685960, 25799061, 34079125]; STX7 (BioGRID) [PMID 34079125]; SYCE3 (IntAct/BioGRID) [PMID 28514442, 33961781]; TFPT (IntAct/BioGRID) [PMID 27173435]; TFRC (DIP/BioGRID) [PMID 25799061, 34709727]; THAP11 (IntAct/BioGRID) [PMID 27173435]; THOC1 (BioGRID) [PMID 22939629]; THOC2 (BioGRID) [PMID 22939629]; TMEM9 (BioGRID) [PMID 33961781]; TRIM25 (BioGRID) [PMID 29117863]; TRIM66 (BioGRID) [PMID 31753913]; TRIM67 (BioGRID) [PMID 36215168]; TUFT1 (IntAct/BioGRID) [PMID 27173435]; TXNDC2 (BioGRID) [PMID 33961781]; TXNDC9 (BioGRID) [PMID 22939629]; UNC93B1 (BioGRID) [PMID 30833792]; USP7 (BioGRID) [PMID 22939629]; VAMP3 (DIP) [PMID 25799061]; VAMP4 (DIP/BioGRID) [PMID 20685960, 25799061]; VCP (BioGRID) [PMID 23383273]; VIRMA (BioGRID) [PMID 29507755]; VPS33B (BioGRID) [PMID 29778605]; VPS50 (IntAct/DIP/BioGRID) [PMID 25799061, 26186194, 26344197, 26496610, 27173435, 27440922 and 3 more]; VPS51 (IntAct/DIP/BioGRID) [PMID 20685960, 25799061, 26344197, 27173435, 27440922, 35831314]; VPS52 (IntAct/DIP/BioGRID/HPRD) [PMID 15878329, 20685960, 25799061, 27440922, 28542518, 35831314].
VPS53 interacts with VPS54 (IntAct/DIP/BioGRID) [PMID 20685960, 25799061, 27440922, 28514442, 33961781]; VTI1A (DIP) [PMID 25799061]; WHAMMP3 (BioGRID) [PMID 33961781]; YEATS4 (IntAct/BioGRID) [PMID 27173435]; ZRANB1 (BioGRID) [PMID 35944360]; ZUP1 (BioGRID) [PMID 29576527].
VPS53 is in a complex with VPS50 (IntAct/CORUM) [PMID 14681455, 25799061]; VPS51 (IntAct/CORUM) [PMID 14681455, 20685960, 25799061]; VPS52 (IntAct/CORUM) [PMID 14681455, 20685960, 25799061]; VPS54 (IntAct/CORUM) [PMID 14681455, 20685960, 25799061].